Organism: Homo sapiens
Source: Harmonizome dataset DisGeNET Gene-Phenotype Associations
Set type: phenotype
Association: gene-phenotype associations curated from genetic association studies
Measurement: genetic association by data aggregation from genome-wide association and other genetic association studies

Genes (312):
AARS1 ABCA12 ABCB6 ACTB ACTL6B ADAR ADH1C ADIPOR2 ADM AFG3L2 AFM AIRE ANGPT1 ANP32A AP3B2 APOE APP ARSD ARV1 ARX ASXL1 ASXL3 ATAD1 ATL1 ATM
ATP13A2 ATP2B2 ATP6V1A ATXN2 ATXN3 ATXN8 BCAR1 BDNF BRAP BRAT1 C19orf12 C9orf72 CA2 CACNA1A CACNA1B CAPN2 CARD16 CASK CCDC62 CCR2 CD36 CDC42 CDC42BPA CDH23 CDK2
CHMP2B CITED2 CLCN1 CLTC CNKSR2 COA7 COASY COQ2 CRYAB CS CSF1R CSF2 CSHL1 CTNNB1 CTSD CYFIP2 CYLD CYP2D6 DCTN1 DDHD1 DES DHCR24 DHDDS DMD DNAJB1
DNAJC13 DNAJC6 DNM1 DNM2 DPYSL5 DRD2 DSC3 EEF1A2 EGFR EIF4G1 EIF5A ELN EMP1 ERBB2 FBXO7 FGA FGB FGF12 FGFR1 FGG FHL1 FLVCR1 FMR1 FN1 FOXO1
FOXP3 FOXRED1 FRRS1L FSCN1 FTL FUS FXYD1 GABRB2 GABRG2 GAD2 GBA1 GCDH GCH1 GFAP GIGYF2 GJC2 GLI2 GLRA1 GLRB GLUD2 GLUL GNAO1 GPHN GRIN2D HCN1
HIF1A HTR2A HTR2C HTRA1 HTRA2 HTT INPP5K INS ITGB1 ITGB1BP1 ITGB3 ITM2B IVL JPH3 KCNA1 KCNA2 KCNB1 KIAA0319 KIAA0319L KIF11 KLHDC2 KLHL27 KRAS KRT19 LALBA
LAMC2 LDHA LHX3 LIM2 LMNA LMNB1 LNPK LONP1 LOXL1 LOXL4 LPA LRRK2 LYST LYZ MAPK3 MAPK8 MAPKAP1 MAPT MBD2 MECP2 MEFV MSC MYH15 MYH2 MYH6
MYO1B MYO5A MYO6 NCKIPSD NDUFAF6 NEB NECAP1 NOS3 NPY NR4A2 NTRK2 NTS NUS1 NYX PAEP PAF1 PAFAH1B1 PANK2 PARK7 PARS2 PCSK6 PDE8B PDGFB PDGFRB PIM1
PINK1 PLA2G6 PLAA PLN PNKD PODXL POLG POMC PPP1R12A PPP3CA PRKCG PRKN PRNP PRRT2 PRSS2 PSEN1 PTH PTHLH PTK2 PTPN1 PTRH1 PTS PYCR1 RAD51 RANBP2
RAP2A RBPJ REEP2 REN RFC1 ROCK2 RYR1 SCN3A SCN4A SCN8A SELENON SERPINB9 SF3B1 SFTPC SH3PXD2A SIL1 SKP2 SLC13A5 SLC18A2 SLC19A1 SLC19A3 SLC1A2 SLC20A2 SLC30A10 SLC3A2
SLC6A3 SLC6A5 SLC7A1 SMAD1 SMAD6 SMPD1 SMPX SNCA SNCAIP SOD1 SOX4 SPR SREBF1 STAT3 STIM1 STUB1 STXBP1 SYNGAP1 SYNJ1 SZT2 TAFAZZIN TBP TBX1 TERF1 TET2
TFB2M TGFB1 TH TLR3 TLR4 TMEFF2 TMEM106B TMEM240 TNC TNMD TNNI3 TNNT1 TNXB TP53 TRAK1 TRIOBP TRPV4 TUBB4A TWIST2 TYMS UBA5 UBTF UCHL1 UMOD VAMP2
VCL VIM VPS13C VPS35 WDR45 WWOX XPA XPO1 YAP1 YWHAE YWHAG ZBTB18

Gene set: Muscle Rigidity
Link: https://www.disgenet.org/browser/0/1/0/C0026837
